GO term: premeiotic DNA replication
Species: Nakaseomyces glabratus CBS 138
Database: Gene Ontology annotations
Description: The replication of DNA that precedes meiotic cell division.
Identifier: GO:0006279
Synonyms: DNA replication involved in S phase involved in meiotic cell cycle; DNA replication involved in S-phase involved in meiotic cell cycle; meiotic cell cycle DNA replication; meiotic nuclear cell cycle DNA replication; nuclear cell cycle DNA replication involved in meiotic cell cycle
Parent terms: is a nuclear DNA replication; is a meiotic cell cycle process
Aspect: biological process
Evidence codes: IEA electronic annotation

Genes annotated directly: acts upstream of or within, IEA (9):
CAGL0B03707g CAGL0F04939g CAGL0J04444g CAGL0J06424g CAGL0J08030g CAGL0K02431g CAGL0L01397g CAGL0M05423g RFA1
